# protein autophosphorylation (GO:0046777)

Organism: Drosophila melanogaster
Source: FlyEnrichr library GO Biological Process GeneRIF
Set type: genes linked to the term through PubMed papers that mention both

Genes (15):
34039 asl CaMKII dco Egfr Git hpo JIL-1 Mps1 park Pink1 Pp1-87B Ret RtGEF spag
